NR3C1 (nuclear receptor subfamily 3 group C member 1) (part 5 of 5)
Homo sapiens, TFLink, small- and large-scale evidence

Targets, continued:
SPOCK1, SPOCK2, SPON2, SPOP, SPOPL, SPOUT1, SPP1, SPPL2A, SPPL2B, SPPL3, SPR, SPRED1, SPRED2, SPRED3, SPRING, SPRR1B, SPRR2A, SPRR2F, SPRR3, SPRTN, SPRY1, SPRY2, SPRY3, SPRY4, SPRYD3,
SPRYD4, SPRYD7, SPSB1, SPSB2, SPSB3, SPSB4, SPTA1, SPTAN1, SPTB, SPTBN1, SPTBN2, SPTBN4, SPTBN5, SPTLC1, SPTLC2, SPTLC3, SPTSSA, SPTSSB, SPTY2D1, SPX, SQLE, SQOR, SQSTM1, SRA1, SRARP,
SRBD1, SRC, SRCAP, SRCIN1, SRD5A1, SRD5A3, SREBF1, SREBF2, SREK1, SREK1IP1, SRF, SRFBP1, SRGAP1, SRGAP2, SRGAP2B, SRGAP2C, SRGAP3, SRGN, SRI, SRL, SRM, SRMS, SRP14, SRP19, SRP54,
SRP68, SRP72, SRP9, SRPK1, SRPK2, SRPK3, SRPRA, SRPRB, SRPX, SRPX2, SRR, SRRD, SRRM1, SRRM2, SRRM3, SRRM4, SRRM5, SRRT, SRSF1, SRSF10, SRSF11, SRSF2, SRSF3, SRSF4, SRSF5,
SRSF6, SRSF7, SRSF8, SRSF9, SRXN1, SS18, SS18L1, SS18L2, SSB, SSBP1, SSBP2, SSBP3, SSBP4, SSC4D, SSC5D, SSH1, SSH2, SSH3, SSMEM1, SSNA1, SSPN, SSR1, SSR2, SSR3, SSR4,
SSRP1, SSTR1, SSTR2, SSTR5, SSU72, SSU72L6, SSX2IP, SSX5, ST13, ST14, ST18, ST20, ST3GAL1, ST3GAL2, ST3GAL3, ST3GAL4, ST3GAL5, ST3GAL6, ST6GAL1, ST6GAL2, ST6GALNAC1, ST6GALNAC2, ST6GALNAC3, ST6GALNAC4, ST6GALNAC5,
ST6GALNAC6, ST7, ST7L, ST8SIA1, ST8SIA3, ST8SIA4, ST8SIA5, ST8SIA6, STAB1, STAC, STAG1, STAG2, STAG3, STAM, STAM2, STAMBP, STAMBPL1, STAP1, STAP2, STAR, STARD10, STARD13, STARD3, STARD3NL, STARD4,
STARD5, STARD6, STARD7, STARD8, STARD9, STAT1, STAT2, STAT3, STAT4, STAT5A, STAT5B, STAT6, STAU1, STAU2, STC1, STC2, STEAP1, STEAP1B, STEAP2, STEAP3, STEEP1, STIL, STIM1, STIM2, STIMATE,
STIMATE-MUSTN1, STING1, STIP1, STK10, STK11, STK11IP, STK16, STK17A, STK17B, STK24, STK25, STK26, STK3, STK31, STK32A, STK32B, STK32C, STK33, STK35, STK36, STK38, STK38L, STK39, STK4, STK40,
STKLD1, STMN1, STMN3, STMND1, STMP1, STN1, STOM, STOML1, STOML2, STON1, STON2, STOX1, STOX2, STPG1, STPG2, STPG3, STPG4, STRA6, STRADA, STRADB, STRAP, STRBP, STRC, STRIP1, STRIP2,
STRN, STRN3, STRN4, STS, STT3A, STT3B, STUB1, STUM, STX10, STX11, STX12, STX16, STX16-NPEPL1, STX17, STX18, STX19, STX1A, STX1B, STX2, STX3, STX4, STX5, STX6, STX7, STX8,
STXBP1, STXBP2, STXBP3, STXBP4, STXBP5, STXBP5L, STXBP6, STYK1, STYX, STYXL1, STYXL2, SUB1, SUCLA2, SUCLG1, SUCLG2, SUCO, SUDS3, SUFU, SUGCT, SUGP1, SUGP2, SUGT1, SULF1, SULF2, SULT1A1,
SULT1A2, SULT1B1, SULT1C2, SULT1C4, SULT1E1, SULT2A1, SULT2B1, SULT6B1, SUMF1, SUMF2, SUMO1, SUMO2, SUMO3, SUMO4, SUN1, SUN2, SUN3, SUOX, SUPT16H, SUPT20H, SUPT3H, SUPT4H1, SUPT5H, SUPT6H, SUPT7L,
SUPV3L1, SURF1, SURF2, SURF4, SURF6, SUSD1, SUSD2, SUSD3, SUSD4, SUSD5, SUSD6, SUV39H1, SUV39H2, SUZ12, SV2B, SV2C, SVBP, SVEP1, SVIL, SVIP, SVOP, SVOPL, SWAP70, SWI5, SWSAP1,
SWT1, SYAP1, SYBU, SYCE1L, SYCE2, SYCE3, SYCN, SYCP1, SYCP2, SYCP2L, SYDE1, SYDE2, SYF2, SYK, SYMPK, SYN1, SYN2, SYN3, SYNC, SYNCRIP, SYNDIG1, SYNE1, SYNE2, SYNE3, SYNE4,
SYNGAP1, SYNGR1, SYNGR2, SYNGR3, SYNGR4, SYNJ1, SYNJ2, SYNJ2BP, SYNJ2BP-COX16, SYNM, SYNPO, SYNPO2, SYNPO2L, SYNRG, SYP, SYPL1, SYPL2, SYS1, SYS1-DBNDD2, SYSRN, SYT1, SYT10, SYT11, SYT12, SYT13,
SYT14, SYT15, SYT16, SYT17, SYT2, SYT3, SYT4, SYT5, SYT6, SYT7, SYT8, SYTL1, SYTL2, SYTL3, SYTL5, SYVN1, SZRD1, SZT2, TAAR5, TAAR8, TAB1, TAB2, TAB3, TAC1, TACC1,
TACC2, TACC3, TACO1, TACR1, TACR2, TADA1, TADA2B, TADA3, TAF1, TAF10, TAF11, TAF12, TAF13, TAF15, TAF1A, TAF1B, TAF1C, TAF1D, TAF2, TAF3, TAF4, TAF4B, TAF5, TAF5L, TAF6,
TAF6L, TAF7, TAF8, TAF9, TAF9B, TAFA2, TAFA3, TAFA4, TAFA5, TAFAZZIN, TAGLN, TAGLN2, TAGLN3, TAL1, TAL2, TALDO1, TAMALIN, TAMM41, TANC1, TANC2, TANGO2, TANGO6, TANK, TAOK1, TAOK2,
TAOK3, TAP1, TAP2, TAPBP, TAPBPL, TAPT1, TARBP1, TARBP2, TARDBP, TARM1, TARS1, TARS2, TARS3, TAS1R1, TAS2R1, TAS2R14, TAS2R19, TAS2R4, TASL, TASOR, TASOR2, TASP1, TAT, TATDN1, TATDN2,
TATDN3, TAX1BP1, TAX1BP3, TBATA, TBC1D1, TBC1D10A, TBC1D10B, TBC1D10C, TBC1D12, TBC1D13, TBC1D14, TBC1D15, TBC1D16, TBC1D17, TBC1D19, TBC1D2, TBC1D20, TBC1D22A, TBC1D22B, TBC1D23, TBC1D24, TBC1D25, TBC1D2B, TBC1D30, TBC1D31,
TBC1D32, TBC1D4, TBC1D5, TBC1D7, TBC1D8, TBC1D8B, TBC1D9, TBC1D9B, TBCA, TBCB, TBCC, TBCCD1, TBCD, TBCE, TBCEL, TBCK, TBK1, TBKBP1, TBL1X, TBL1XR1, TBL2, TBL3, TBP, TBPL1, TBPL2,
TBR1, TBX1, TBX10, TBX15, TBX18, TBX19, TBX2, TBX20, TBX22, TBX3, TBX4, TBX5, TBX6, TBXA2R, TBXAS1, TC2N, TCAF1, TCAF2C, TCAIM, TCAP, TCEA1, TCEA2, TCEA3, TCEAL3, TCEAL4,
TCEAL7, TCEAL8, TCEAL9, TCEANC, TCEANC2, TCERG1, TCERG1L, TCF12, TCF19, TCF20, TCF21, TCF23, TCF24, TCF25, TCF3, TCF4, TCF7, TCF7L1, TCF7L2, TCFL5, TCHH, TCHHL1, TCHP, TCIM, TCIRG1,
TCN1, TCN2, TCOF1, TCP1, TCP11, TCP11L1, TCP11L2, TCTA, TCTN1, TCTN2, TCTN3, TDG, TDH, TDO2, TDP1, TDP2, TDRD1, TDRD10, TDRD12, TDRD15, TDRD3, TDRD5, TDRD6, TDRD7, TDRD9,
TDRKH, TDRP, TEAD1, TEAD2, TEAD3, TEAD4, TEC, TECPR1, TECPR2, TECR, TECRL, TECTA, TEDC1, TEDC2, TEF, TEFM, TEK, TEKT1, TEKT3, TEKT5, TEKTIP1, TELO2, TEN1, TENM2, TENM3,
TENM4, TENT2, TENT4A, TENT4B, TENT5A, TENT5B, TENT5C, TEP1, TEPSIN, TERB1, TERB2, TERF1, TERF2, TERF2IP, TERT, TES, TESC, TESK1, TESK2, TESMIN, TESPA1, TET1, TET2, TET3, TEX10,
TEX12, TEX14, TEX15, TEX19, TEX2, TEX22, TEX261, TEX264, TEX28, TEX30, TEX36, TEX38, TEX52, TEX53, TEX54, TEX55, TEX9, TF, TFAM, TFAP2A, TFAP2B, TFAP2C, TFAP2D, TFAP4, TFB1M,
TFB2M, TFCP2, TFCP2L1, TFDP1, TFDP2, TFE3, TFEB, TFEC, TFF1, TFF2, TFF3, TFG, TFIP11, TFPI, TFPI2, TFPT, TFRC, TG, TGDS, TGFA, TGFB1, TGFB1I1, TGFB2, TGFB3, TGFBI,
TGFBR1, TGFBR2, TGFBR3, TGFBR3L, TGFBRAP1, TGIF1, TGIF2, TGIF2-RAB5IF, TGM1, TGM2, TGM4, TGM5, TGM6, TGM7, TGOLN2, TGS1, TH, THADA, THAP1, THAP10, THAP11, THAP12, THAP2, THAP3, THAP4,
THAP5, THAP6, THAP7, THAP8, THAP9, THBD, THBS1, THBS2, THBS3, THBS4, THEM4, THEM6, THEMIS, THG1L, THNSL1, THNSL2, THOC1, THOC2, THOC3, THOC5, THOC6, THOC7, THOP1, THPO, THRA,
THRAP3, THRB, THRSP, THSD1, THSD4, THSD7A, THSD7B, THSD8, THTPA, THUMPD1, THUMPD2, THUMPD3, THY1, THYN1, TIA1, TIAL1, TIAM1, TIAM2, TICAM1, TICAM2, TICRR, TIE1, TIFA, TIGAR, TIGD1,
TIGD2, TIGD3, TIGD4, TIGD5, TIGD6, TIGD7, TIGIT, TIMCC, TIMD4, TIMELESS, TIMM10, TIMM10B, TIMM13, TIMM17A, TIMM17B, TIMM21, TIMM22, TIMM23, TIMM23B, TIMM29, TIMM44, TIMM50, TIMM8A, TIMM8B, TIMM9,
TIMMDC1, TIMP1, TIMP2, TIMP3, TIMP4, TINAG, TINAGL1, TINCR, TINF2, TIPARP, TIPE1, TIPE2, TIPE3, TIPIN, TIPRL, TIRAP, TJAP1, TJP1, TJP2, TJP3, TK1, TK2, TKFC, TKT, TKTL1,
TKTL2, TLCD1, TLCD2, TLCD3A, TLCD3B, TLCD4, TLCD4-RWDD3, TLCD5, TLDC2, TLE1, TLE2, TLE3, TLE4, TLE5, TLE6, TLE7, TLK1, TLK2, TLL2, TLN1, TLN2, TLNRD1, TLR1, TLR2, TLR3,
TLR4, TLR5, TLR6, TLR9, TLX3, TM2D1, TM2D2, TM2D3, TM4SF1, TM4SF19, TM4SF4, TM4SF5, TM6SF1, TM6SF2, TM7SF2, TM7SF3, TM9SF1, TM9SF2, TM9SF3, TM9SF4, TMA16, TMA7, TMBIM1, TMBIM4, TMBIM6,
TMC1, TMC2, TMC3, TMC4, TMC5, TMC6, TMC7, TMC8, TMCC1, TMCC2, TMCC3, TMCO1, TMCO2, TMCO4, TMCO5A, TMCO6, TMED1, TMED10, TMED2, TMED3, TMED4, TMED5, TMED6, TMED7, TMED8,
TMED9, TMEFF1, TMEFF2, TMEM100, TMEM101, TMEM102, TMEM105, TMEM106A, TMEM106B, TMEM106C, TMEM107, TMEM108, TMEM109, TMEM11, TMEM115, TMEM116, TMEM117, TMEM119, TMEM120A, TMEM120B, TMEM121, TMEM121B, TMEM123, TMEM125, TMEM126A,
TMEM126B, TMEM127, TMEM128, TMEM129, TMEM130, TMEM131, TMEM131L, TMEM132A, TMEM132B, TMEM132E, TMEM134, TMEM135, TMEM138, TMEM139, TMEM140, TMEM141, TMEM143, TMEM144, TMEM145, TMEM147, TMEM14A, TMEM14B, TMEM14C, TMEM14EP, TMEM150A,
TMEM150B, TMEM154, TMEM156, TMEM158, TMEM160, TMEM161A, TMEM161B, TMEM164, TMEM165, TMEM167A, TMEM167B, TMEM168, TMEM169, TMEM17, TMEM170A, TMEM170B, TMEM171, TMEM175, TMEM177, TMEM178A, TMEM178B, TMEM179, TMEM179B, TMEM18, TMEM181,
TMEM182, TMEM183A, TMEM184A, TMEM184B, TMEM184C, TMEM185A, TMEM185B, TMEM186, TMEM187, TMEM191B, TMEM191C, TMEM192, TMEM196, TMEM198, TMEM200A, TMEM200B, TMEM200C, TMEM201, TMEM203, TMEM204, TMEM205, TMEM208, TMEM209, TMEM210, TMEM212,
TMEM214, TMEM216, TMEM217, TMEM218, TMEM219, TMEM220, TMEM221, TMEM222, TMEM223, TMEM225B, TMEM229A, TMEM229B, TMEM230, TMEM231, TMEM232, TMEM233, TMEM234, TMEM235, TMEM237, TMEM238, TMEM238L, TMEM239, TMEM240, TMEM242, TMEM243,
TMEM244, TMEM245, TMEM247, TMEM248, TMEM25, TMEM250, TMEM253, TMEM254, TMEM255B, TMEM256, TMEM256-PLSCR3, TMEM258, TMEM259, TMEM26, TMEM260, TMEM263, TMEM265, TMEM266, TMEM267, TMEM268, TMEM273, TMEM31, TMEM33, TMEM35B, TMEM37,
TMEM38A, TMEM38B, TMEM39A, TMEM39B, TMEM40, TMEM41A, TMEM41B, TMEM42, TMEM43, TMEM44, TMEM45A, TMEM45B, TMEM47, TMEM50A, TMEM50B, TMEM51, TMEM52, TMEM52B, TMEM53, TMEM54, TMEM59, TMEM59L, TMEM60, TMEM61, TMEM62,
TMEM63A, TMEM63B, TMEM63C, TMEM64, TMEM65, TMEM67, TMEM68, TMEM69, TMEM70, TMEM71, TMEM74, TMEM74B, TMEM78, TMEM79, TMEM80, TMEM82, TMEM86A, TMEM86B, TMEM87A, TMEM87B, TMEM8B, TMEM9, TMEM91, TMEM92, TMEM94,
TMEM95, TMEM97, TMEM98, TMEM9B, TMF1, TMIE, TMIGD1, TMIGD2, TMIGD3, TMLHE, TMOD1, TMOD2, TMOD3, TMOD4, TMPO, TMPPE, TMPRSS11A, TMPRSS11D, TMPRSS11E, TMPRSS11F, TMPRSS12, TMPRSS13, TMPRSS15, TMPRSS2, TMPRSS3,
TMPRSS4, TMPRSS6, TMPRSS9, TMSB10, TMSB15A, TMSB15B, TMSB4X, TMSB4Y, TMT1A, TMT1B, TMTC1, TMTC2, TMTC3, TMTC4, TMUB1, TMUB2, TMX1, TMX2, TMX3, TMX4, TNC, TNF, TNFAIP1, TNFAIP2, TNFAIP3,
TNFAIP6, TNFAIP8, TNFRSF10A, TNFRSF10B, TNFRSF10D, TNFRSF11A, TNFRSF11B, TNFRSF12A, TNFRSF13C, TNFRSF14, TNFRSF17, TNFRSF18, TNFRSF19, TNFRSF1A, TNFRSF1B, TNFRSF21, TNFRSF4, TNFRSF8, TNFRSF9, TNFSF10, TNFSF11, TNFSF12, TNFSF13, TNFSF13B, TNFSF14,
TNFSF15, TNFSF18, TNFSF4, TNFSF9, TNIK, TNIP1, TNIP2, TNIP3, TNK1, TNK2, TNKS, TNKS2, TNN, TNNC1, TNNC2, TNNI1, TNNI2, TNNI3, TNNI3K, TNNT1, TNNT2, TNNT3, TNPO1, TNPO2, TNPO3,
TNR, TNRC18, TNRC6A, TNRC6B, TNRC6C, TNS1, TNS2, TNS3, TNS4, TNXB, TOB1, TOB2, TOE1, TOGARAM1, TOGARAM2, TOLLIP, TOM1, TOM1L1, TOM1L2, TOMM20, TOMM20L, TOMM22, TOMM34, TOMM40, TOMM40L,
TOMM5, TOMM6, TOMM7, TOMM70, TONSL, TOP1, TOP1MT, TOP2A, TOP2B, TOP3A, TOP3B, TOP6BL, TOPBP1, TOPORS, TOR1A, TOR1AIP1, TOR1AIP2, TOR1B, TOR2A, TOR3A, TOR4A, TOX, TOX2, TOX3, TOX4,
TP53, TP53BP1, TP53BP2, TP53I11, TP53I13, TP53I3, TP53INP1, TP53INP2, TP53RK, TP53TG5, TP63, TP73, TPBG, TPCN1, TPCN2, TPD52, TPD52L1, TPD52L2, TPD52L3, TPGS1, TPGS2, TPH2, TPI1, TPK1, TPM1,
TPM2, TPM3, TPM4, TPMT, TPO, TPP1, TPP2, TPPP, TPPP3, TPR, TPRA1, TPRG1, TPRG1L, TPRKB, TPRN, TPSG1, TPST1, TPST2, TPT1, TPTE, TPX2, TRA2A, TRA2B, TRABD, TRABD2A,
TRABD2B, TRAC, TRADD, TRAF1, TRAF2, TRAF3, TRAF3IP2, TRAF3IP3, TRAF4, TRAF5, TRAF6, TRAF7, TRAFD1, TRAIP, TRAJ10, TRAJ16, TRAJ18, TRAJ19, TRAJ21, TRAJ22, TRAJ23, TRAJ25, TRAJ26, TRAJ27, TRAJ28,
TRAJ31, TRAJ40, TRAJ41, TRAJ42, TRAJ43, TRAJ52, TRAJ53, TRAJ54, TRAJ56, TRAJ59, TRAJ6, TRAJ7, TRAK1, TRAK2, TRAM1, TRAM1L1, TRAM2, TRAP1, TRAPPC1, TRAPPC10, TRAPPC11, TRAPPC12, TRAPPC13, TRAPPC14, TRAPPC2,
TRAPPC2B, TRAPPC2L, TRAPPC3, TRAPPC3L, TRAPPC4, TRAPPC5, TRAPPC6A, TRAPPC6B, TRAPPC8, TRAPPC9, TRAV12-1, TRAV12-2, TRAV13-1, TRAV13-2, TRAV14DV4, TRAV18, TRAV21, TRAV22, TRAV23DV6, TRAV24, TRAV25, TRAV30, TRAV36DV7, TRAV38-2DV8, TRAV39,
TRAV4, TRAV40, TRAV5, TRAV8-1, TRAV8-2, TRAV9-2, TRBJ1-3, TRBJ1-4, TRBJ1-5, TRBV10-2, TRBV11-1, TRBV11-3, TRBV12-3, TRBV12-4, TRBV13, TRBV15, TRBV19, TRBV27, TRBV30, TRBV4-1, TRBV6-6, TRBV6-8, TRBV7-2, TRBV7-9, TRDJ2,
TRDJ3, TRDMT1, TRDN, TRDV1, TRDV3, TREH, TREM1, TREML1, TREML2, TREML4, TRERF1, TREX1, TREX2, TRGJ1, TRGJP, TRGJP2, TRGV1, TRGV11, TRGV4, TRGV9, TRHDE, TRHR, TRIAP1, TRIB1, TRIB2,
TRIB3, TRIL, TRIM11, TRIM13, TRIM14, TRIM15, TRIM16, TRIM16L, TRIM2, TRIM21, TRIM22, TRIM23, TRIM24, TRIM25, TRIM26, TRIM27, TRIM28, TRIM29, TRIM3, TRIM31, TRIM32, TRIM33, TRIM34, TRIM35, TRIM36,
TRIM37, TRIM38, TRIM39, TRIM4, TRIM41, TRIM44, TRIM45, TRIM46, TRIM47, TRIM5, TRIM50, TRIM52, TRIM54, TRIM55, TRIM56, TRIM58, TRIM59, TRIM6, TRIM6-TRIM34, TRIM62, TRIM63, TRIM65, TRIM66, TRIM67, TRIM68,
TRIM69, TRIM7, TRIM71, TRIM75, TRIM8, TRIM9, TRIML1, TRIML2, TRIO, TRIOBP, TRIP10, TRIP11, TRIP12, TRIP13, TRIP4, TRIP6, TRIQK, TRIR, TRIT1, TRMO, TRMT1, TRMT10A, TRMT10B, TRMT10C, TRMT11,
TRMT112, TRMT13, TRMT1L, TRMT2A, TRMT2B, TRMT44, TRMT5, TRMT6, TRMT61A, TRMT61B, TRMT9B, TRMU, TRNAU1AP, TRNP1, TRNT1, TROAP, TRPA1, TRPC1, TRPC3, TRPC4, TRPC4AP, TRPC5, TRPC5OS, TRPC6, TRPM1,
TRPM2, TRPM3, TRPM4, TRPM6, TRPM7, TRPM8, TRPS1, TRPT1, TRPV1, TRPV2, TRPV3, TRPV4, TRPV6, TRRAP, TRUB1, TRUB2, TSACC, TSC1, TSC2, TSC22D1, TSC22D2, TSC22D3, TSC22D4, TSEN15, TSEN2,
TSEN34, TSEN54, TSFM, TSG101, TSGA10, TSGA10IP, TSHZ1, TSHZ2, TSHZ3, TSKU, TSLIG1, TSLIG2, TSLIG3A, TSLIG3B, TSLIG3C, TSLP, TSN, TSNARE1, TSNAX, TSNAX-DISC1, TSNAXIP1, TSPAN1, TSPAN10, TSPAN11, TSPAN12,
TSPAN13, TSPAN14, TSPAN15, TSPAN17, TSPAN18, TSPAN19, TSPAN2, TSPAN3, TSPAN31, TSPAN32, TSPAN33, TSPAN4, TSPAN5, TSPAN6, TSPAN7, TSPAN8, TSPAN9, TSPEAR, TSPO, TSPO2, TSPOAP1, TSPYL1, TSPYL2, TSPYL4, TSPYL5,
TSR1, TSR2, TSR3, TSSC4, TSSK3, TSSK6, TST, TSTD1, TSTD2, TSTD3P, TTBK1, TTBK2, TTC1, TTC12, TTC13, TTC14, TTC16, TTC17, TTC19, TTC21A, TTC21B, TTC22, TTC23, TTC23L, TTC24,
TTC27, TTC28, TTC3, TTC31, TTC32, TTC33, TTC34, TTC36, TTC38, TTC39A, TTC39B, TTC39C, TTC4, TTC5, TTC6, TTC7A, TTC7B, TTC8, TTC9, TTC9B, TTC9C, TTF1, TTF2, TTI1, TTI2,
TTK, TTL, TTLL1, TTLL11, TTLL12, TTLL13, TTLL3, TTLL4, TTLL5, TTLL6, TTLL7, TTLL8, TTLL9, TTN, TTPA, TTPAL, TTR, TTYH1, TTYH2, TTYH3, TUB, TUBA1A, TUBA1B, TUBA1C, TUBA3D,
TUBA4A, TUBA4B, TUBA8, TUBAL3, TUBB, TUBB2A, TUBB2B, TUBB3, TUBB4A, TUBB4B, TUBB6, TUBD1, TUBE1, TUBG1, TUBG2, TUBGCP2, TUBGCP3, TUBGCP4, TUBGCP5, TUBGCP6, TUFM, TUFT1, TULP1, TULP2, TULP3,
TULP4, TUNAR, TUSC1, TUSC2, TUSC3, TUT1, TUT4, TUT7, TVP23B, TVP23C, TWF1, TWF2, TWIST1, TWIST2, TWNK, TWSG1, TXK, TXLNA, TXLNB, TXLNG, TXN, TXN2, TXNDC11, TXNDC12, TXNDC15,
TXNDC16, TXNDC17, TXNDC2, TXNDC5, TXNDC8, TXNDC9, TXNIP, TXNL1, TXNL4A, TXNL4B, TXNRD1, TXNRD2, TXNRD3, TYK2, TYMP, TYMS, TYR, TYRO3, TYROBP, TYRP1, TYSND1, TYW1, TYW1B, TYW2, TYW3,
TYW5, TZMP1, U2AF1L4, U2AF2, U2SURP, UACA, UAP1, UAP1L1, UBA1, UBA2, UBA3, UBA5, UBA52, UBA6, UBA7, UBAC1, UBAC2, UBALD1, UBALD2, UBAP1, UBAP1L, UBAP2, UBAP2L, UBASH3B, UBB,
UBC, UBE2A, UBE2B, UBE2C, UBE2D1, UBE2D2, UBE2D3, UBE2D4, UBE2E1, UBE2E2, UBE2E3, UBE2F, UBE2F-SCLY, UBE2G1, UBE2G2, UBE2H, UBE2I, UBE2J1, UBE2J2, UBE2K, UBE2L3, UBE2L5, UBE2L6, UBE2M, UBE2N,
UBE2O, UBE2Q1, UBE2Q2, UBE2R2, UBE2S, UBE2T, UBE2U, UBE2V1, UBE2V2, UBE2W, UBE2Z, UBE3A, UBE3B, UBE3C, UBE3D, UBE4A, UBE4B, UBFD1, UBIAD1, UBL3, UBL4A, UBL5, UBL7, UBLCP1, UBN1,
UBN2, UBOX5, UBP1, UBQLN1, UBQLN2, UBQLN4, UBR1, UBR2, UBR3, UBR4, UBR5, UBR7, UBTD1, UBTD2, UBTF, UBXN1, UBXN10, UBXN11, UBXN2A, UBXN2B, UBXN4, UBXN6, UBXN7, UBXN8, UCHL1,
UCHL3, UCHL5, UCK1, UCK2, UCKL1, UCN2, UCP1, UCP2, UEVLD, UFC1, UFD1, UFL1, UFM1, UFSP1, UFSP2, UGCG, UGDH, UGGT1, UGGT2, UGP2, UGT1A1, UGT1A3, UGT1A5, UGT1A6, UGT1A7,
UGT2A3, UGT2B10, UGT2B11, UGT2B15, UGT2B28, UGT2B4, UGT2B7, UGT3A2, UGT8, UHMK1, UHRF1, UHRF2, UIMC1, ULBP1, ULBP2, ULBP3, ULK1, ULK2, ULK3, ULK4, UMAD1, UMOD, UMODL1, UMPS, UNC119,
UNC119B, UNC13A, UNC13B, UNC13D, UNC45A, UNC50, UNC5A, UNC5B, UNC5C, UNC5CL, UNC79, UNC80, UNC93A, UNC93B1, UNG, UNK, UNKL, UPB1, UPF1, UPF2, UPF3A, UPF3B, UPK1A, UPK3A, UPK3B,
UPK3BL1, UPP1, UPP2, UPRT, UQCC1, UQCC2, UQCC3, UQCC4, UQCC5, UQCC6, UQCR10, UQCR11, UQCRB, UQCRC1, UQCRC2, UQCRH, UQCRHL, UQCRQ, URAD, URB1, URB2, URGCP, URGCP-MRPS24, URI1, URM1,
UROD, UROS, USB1, USE1, USF1, USF2, USF3, USH1C, USH1G, USHBP1, USO1, USP1, USP10, USP11, USP12, USP13, USP14, USP15, USP16, USP17L18, USP17L23, USP17L24, USP19, USP2, USP20,
USP21, USP22, USP24, USP25, USP27X, USP28, USP29, USP3, USP30, USP31, USP32, USP33, USP34, USP35, USP36, USP37, USP38, USP39, USP4, USP40, USP41P, USP42, USP43, USP44, USP45,
USP46, USP47, USP48, USP49, USP5, USP51, USP53, USP54, USP6, USP6NL, USP7, USP8, USP9X, USPL1, UST, UTP11, UTP14A, UTP15, UTP18, UTP20, UTP23, UTP25, UTP3, UTP4, UTP6,
UTRN, UTS2B, UVRAG, UVSSA, UXS1, UXT, VAC14, VAMP1, VAMP2, VAMP3, VAMP4, VAMP5, VAMP7, VAMP8, VANGL1, VANGL2, VAPA, VAPB, VARS1, VARS2, VASH1, VASH2, VASN, VASP, VAT1,
VAT1L, VAV1, VAV2, VAV3, VAX1, VAX2, VBP1, VCAM1, VCAN, VCF1, VCF2, VCL, VCP, VCPIP1, VCPKMT, VDAC1, VDAC2, VDAC3, VDR, VEGFA, VEGFB, VEGFC, VEGFD, VENTX, VEPH1,
VEZF1, VEZT, VGF, VGLL1, VGLL2, VGLL3, VGLL4, VHL, VIL1, VILL, VIM, VIPAS39, VIPR1, VIPR2, VIRMA, VIT, VKORC1, VKORC1L1, VLDLR, VMA12, VMA21, VMA22, VMAC, VMO1, VMP1,
VN1R1, VNN1, VNN2, VNN3P, VOPP1, VPREB1, VPREB3, VPS11, VPS13A, VPS13B, VPS13C, VPS13D, VPS16, VPS18, VPS25, VPS26A, VPS26B, VPS26C, VPS28, VPS29, VPS33A, VPS33B, VPS35, VPS35L, VPS36,
VPS37A, VPS37B, VPS37C, VPS37D, VPS39, VPS41, VPS45, VPS4A, VPS4B, VPS50, VPS51, VPS52, VPS53, VPS54, VPS72, VPS8, VPS9D1, VRK1, VRK2, VRK3, VRTN, VSIG10, VSIG10L, VSIG8, VSIR,
VSNL1, VSTM2A, VSTM2L, VTA1, VTCN1, VTI1A, VTI1B, VTN, VWA1, VWA2, VWA3A, VWA3B, VWA5A, VWA5B1, VWA5B2, VWA7, VWA8, VWC2L, VWCE, VWDE, VXN, WAC, WAPL, WARS1, WARS2,
WAS, WASF1, WASF2, WASF3, WASHC2A, WASHC2C, WASHC3, WASHC4, WASHC5, WASL, WBP1, WBP11, WBP1L, WBP2, WBP2NL, WBP4, WDCP, WDFY1, WDFY2, WDFY3, WDFY4, WDHD1, WDPCP, WDR1, WDR11,
WDR12, WDR13, WDR17, WDR18, WDR19, WDR20, WDR24, WDR25, WDR26, WDR27, WDR3, WDR31, WDR33, WDR35, WDR36, WDR37, WDR38, WDR4, WDR41, WDR43, WDR44, WDR45, WDR45B, WDR46, WDR47,
WDR48, WDR5, WDR53, WDR54, WDR55, WDR59, WDR5B, WDR6, WDR62, WDR64, WDR7, WDR70, WDR73, WDR74, WDR75, WDR76, WDR77, WDR81, WDR82, WDR83, WDR83OS, WDR86, WDR87, WDR89, WDR90,
WDR91, WDR93, WDR97, WDSUB1, WDTC1, WEE1, WFDC1, WFDC11, WFDC13, WFDC2, WFDC3, WFDC6, WFIKKN1, WFIKKN2, WFS1, WHAMM, WHR1, WHRN, WIF1, WIPF1, WIPF2, WIPF3, WIPI1, WIPI2, WIZ,
WLS, WNK1, WNK2, WNK3, WNK4, WNT1, WNT10A, WNT10B, WNT11, WNT16, WNT2, WNT2B, WNT4, WNT5A, WNT5B, WNT6, WNT7A, WNT7B, WNT9A, WNT9B, WRAP53, WRAP73, WRN, WRNIP1, WSB1,
WSB2, WSCD1, WSCD2, WT1, WTAP, WTIP, WWC1, WWC2, WWC3, WWOX, WWP1, WWP2, WWTR1, XAB2, XAF1, XBP1, XDH, XIAP, XIRP1, XIRP2, XK, XKR3, XKR4, XKR6, XKR8,
XKR9, XKRX, XPA, XPC, XPNPEP1, XPNPEP2, XPNPEP3, XPO1, XPO4, XPO5, XPO6, XPO7, XPOT, XPR1, XRCC1, XRCC2, XRCC3, XRCC4, XRCC5, XRCC6, XRN1, XRN2, XRRA1, XTBD1, XXYLT1,
XYLB, XYLT1, XYLT2, YAE1, YAF2, YAP1, YARS1, YARS2, YBEY, YBX1, YBX2, YBX3, YDJC, YEATS2, YEATS4, YES1, YIF1A, YIF1B, YIPF1, YIPF2, YIPF3, YIPF4, YIPF5, YIPF6, YIPF7,
YJU2, YJU2B, YKT6, YLPM1, YME1L1, YOD1, YPEL1, YPEL2, YPEL3, YPEL4, YPEL5, YRDC, YTHDC1, YTHDC2, YTHDF1, YTHDF2, YTHDF3, YWHAB, YWHAE, YWHAG, YWHAH, YWHAQ, YWHAZ, YY1, YY1AP1,
YY2, ZACN, ZAN, ZAP70, ZAR1L, ZBBX, ZBED1, ZBED11, ZBED2, ZBED3, ZBED4, ZBED5, ZBED6, ZBED8, ZBED8L, ZBP1, ZBTB1, ZBTB10, ZBTB11, ZBTB12, ZBTB14, ZBTB16, ZBTB17, ZBTB18, ZBTB2,
ZBTB20, ZBTB21, ZBTB22, ZBTB24, ZBTB25, ZBTB26, ZBTB3, ZBTB32, ZBTB33, ZBTB34, ZBTB35, ZBTB37, ZBTB38, ZBTB39, ZBTB4, ZBTB40, ZBTB41, ZBTB42, ZBTB43, ZBTB44, ZBTB45, ZBTB46, ZBTB47, ZBTB48, ZBTB49,
ZBTB5, ZBTB6, ZBTB7A, ZBTB7B, ZBTB7C, ZBTB8A, ZBTB8B, ZBTB9, ZC2HC1A, ZC2HC1C, ZC3H10, ZC3H11A, ZC3H11B, ZC3H11D, ZC3H12A, ZC3H12B, ZC3H12C, ZC3H12D, ZC3H13, ZC3H14, ZC3H15, ZC3H18, ZC3H3, ZC3H4, ZC3H6,
ZC3H7A, ZC3H7B, ZC3H8, ZC3HAV1, ZC3HAV1L, ZC3HC1, ZC4H2, ZCCHC10, ZCCHC12, ZCCHC14, ZCCHC17, ZCCHC18, ZCCHC2, ZCCHC24, ZCCHC4, ZCCHC7, ZCCHC8, ZCCHC9, ZCRB1, ZCWPW1, ZCWPW2, ZDBF2, ZDHHC1, ZDHHC11, ZDHHC12,
ZDHHC13, ZDHHC14, ZDHHC16, ZDHHC17, ZDHHC18, ZDHHC2, ZDHHC20, ZDHHC21, ZDHHC23, ZDHHC24, ZDHHC3, ZDHHC4, ZDHHC5, ZDHHC6, ZDHHC7, ZDHHC8, ZDHHC9, ZEB1, ZEB2, ZER1, ZFAND1, ZFAND2A, ZFAND2B, ZFAND3, ZFAND4,
ZFAND5, ZFAND6, ZFAT, ZFC3H1, ZFHX2, ZFHX3, ZFHX4, ZFP1, ZFP14, ZFP2, ZFP28, ZFP3, ZFP30, ZFP36, ZFP36L1, ZFP36L2, ZFP37, ZFP41, ZFP42, ZFP57, ZFP62, ZFP64, ZFP69, ZFP69B, ZFP82,
ZFP90, ZFP91, ZFP91-CNTF, ZFPL1, ZFPM1, ZFPM2, ZFR, ZFTA, ZFTRAF1, ZFX, ZFY, ZFYVE1, ZFYVE16, ZFYVE19, ZFYVE21, ZFYVE26, ZFYVE27, ZFYVE28, ZFYVE9, ZG16, ZG16B, ZGLP1, ZGPAT, ZGRF1, ZHX1,
ZHX1-C8orf76, ZHX2, ZHX3, ZIC1, ZIC2, ZIC3, ZIC4, ZIC5, ZIK1, ZIM3, ZKSCAN1, ZKSCAN2, ZKSCAN3, ZKSCAN4, ZKSCAN5, ZKSCAN7, ZKSCAN8, ZMAT1, ZMAT2, ZMAT3, ZMAT4, ZMAT5, ZMIZ1, ZMIZ2, ZMPSTE24,
ZMYM1, ZMYM2, ZMYM3, ZMYM4, ZMYM5, ZMYM6, ZMYND11, ZMYND12, ZMYND15, ZMYND19, ZMYND8, ZNF10, ZNF100, ZNF101, ZNF106, ZNF107, ZNF112, ZNF114, ZNF117, ZNF12, ZNF121, ZNF132, ZNF133, ZNF134, ZNF135,
ZNF136, ZNF138, ZNF14, ZNF140, ZNF141, ZNF142, ZNF143, ZNF146, ZNF148, ZNF154, ZNF155, ZNF16, ZNF160, ZNF165, ZNF169, ZNF17, ZNF174, ZNF175, ZNF177, ZNF18, ZNF180, ZNF181, ZNF182, ZNF184, ZNF185,
ZNF189, ZNF19, ZNF195, ZNF197, ZNF2, ZNF20, ZNF200, ZNF202, ZNF205, ZNF207, ZNF211, ZNF212, ZNF213, ZNF214, ZNF215, ZNF217, ZNF219, ZNF22, ZNF221, ZNF222, ZNF223, ZNF224, ZNF225, ZNF226, ZNF227,
ZNF229, ZNF23, ZNF230, ZNF232, ZNF233, ZNF234, ZNF235, ZNF236, ZNF239, ZNF24, ZNF248, ZNF25, ZNF250, ZNF251, ZNF253, ZNF254, ZNF256, ZNF26, ZNF260, ZNF263, ZNF264, ZNF266, ZNF267, ZNF268, ZNF273,
ZNF274, ZNF275, ZNF276, ZNF277, ZNF28, ZNF280A, ZNF280B, ZNF280C, ZNF280D, ZNF281, ZNF282, ZNF283, ZNF284, ZNF285, ZNF286A, ZNF286B, ZNF287, ZNF292, ZNF296, ZNF3, ZNF30, ZNF300, ZNF302, ZNF304, ZNF311,
ZNF316, ZNF317, ZNF318, ZNF319, ZNF32, ZNF320, ZNF321P, ZNF322, ZNF324, ZNF324B, ZNF326, ZNF329, ZNF331, ZNF333, ZNF334, ZNF335, ZNF337, ZNF33A, ZNF33B, ZNF34, ZNF341, ZNF343, ZNF345, ZNF346, ZNF347,
ZNF35, ZNF350, ZNF354A, ZNF354B, ZNF354C, ZNF358, ZNF362, ZNF365, ZNF366, ZNF367, ZNF37A, ZNF382, ZNF383, ZNF384, ZNF385A, ZNF385B, ZNF385D, ZNF391, ZNF394, ZNF395, ZNF396, ZNF397, ZNF398, ZNF404, ZNF407,
ZNF408, ZNF41, ZNF410, ZNF414, ZNF415, ZNF416, ZNF417, ZNF418, ZNF419, ZNF420, ZNF423, ZNF425, ZNF426, ZNF428, ZNF429, ZNF43, ZNF430, ZNF431, ZNF432, ZNF433, ZNF436, ZNF438, ZNF439, ZNF44, ZNF440,
ZNF441, ZNF442, ZNF443, ZNF444, ZNF445, ZNF446, ZNF449, ZNF45, ZNF451, ZNF454, ZNF460, ZNF461, ZNF462, ZNF467, ZNF468, ZNF470, ZNF473, ZNF474, ZNF48, ZNF480, ZNF483, ZNF484, ZNF485, ZNF486, ZNF487,
ZNF488, ZNF490, ZNF491, ZNF492, ZNF493, ZNF496, ZNF497, ZNF500, ZNF501, ZNF502, ZNF503, ZNF506, ZNF507, ZNF510, ZNF511, ZNF511-PRAP1, ZNF512, ZNF512B, ZNF513, ZNF514, ZNF516, ZNF517, ZNF518A, ZNF518B, ZNF519,
ZNF521, ZNF524, ZNF525, ZNF526, ZNF527, ZNF528, ZNF529, ZNF530, ZNF532, ZNF536, ZNF540, ZNF541, ZNF543, ZNF544, ZNF546, ZNF547, ZNF548, ZNF549, ZNF550, ZNF551, ZNF552, ZNF554, ZNF555, ZNF556, ZNF557,
ZNF558, ZNF561, ZNF562, ZNF563, ZNF564, ZNF565, ZNF566, ZNF567, ZNF568, ZNF569, ZNF57, ZNF570, ZNF571, ZNF572, ZNF573, ZNF574, ZNF575, ZNF576, ZNF577, ZNF578, ZNF579, ZNF580, ZNF581, ZNF582, ZNF583,
ZNF584, ZNF585A, ZNF585B, ZNF586, ZNF587, ZNF587B, ZNF589, ZNF592, ZNF593, ZNF594, ZNF596, ZNF597, ZNF598, ZNF599, ZNF600, ZNF605, ZNF606, ZNF607, ZNF608, ZNF609, ZNF610, ZNF611, ZNF613, ZNF614, ZNF615,
ZNF616, ZNF618, ZNF619, ZNF620, ZNF621, ZNF622, ZNF623, ZNF624, ZNF625, ZNF625-ZNF20, ZNF626, ZNF627, ZNF628, ZNF629, ZNF630, ZNF638, ZNF639, ZNF641, ZNF644, ZNF646, ZNF649, ZNF652, ZNF653, ZNF654, ZNF655,
ZNF658, ZNF66, ZNF662, ZNF664, ZNF665, ZNF667, ZNF668, ZNF669, ZNF670, ZNF670-ZNF695, ZNF671, ZNF672, ZNF674, ZNF675, ZNF677, ZNF678, ZNF680, ZNF681, ZNF682, ZNF684, ZNF687, ZNF688, ZNF689, ZNF69, ZNF691,
ZNF692, ZNF695, ZNF696, ZNF697, ZNF699, ZNF7, ZNF70, ZNF700, ZNF701, ZNF703, ZNF704, ZNF705A, ZNF705EP, ZNF706, ZNF707, ZNF708, ZNF709, ZNF71, ZNF710, ZNF713, ZNF714, ZNF717, ZNF718, ZNF721, ZNF724,
ZNF726, ZNF732, ZNF736, ZNF737, ZNF738, ZNF74, ZNF740, ZNF746, ZNF747, ZNF749, ZNF750, ZNF75A, ZNF75D, ZNF76, ZNF761, ZNF763, ZNF764, ZNF765, ZNF766, ZNF768, ZNF77, ZNF770, ZNF771, ZNF772, ZNF773,
ZNF774, ZNF775, ZNF776, ZNF778, ZNF780A, ZNF780B, ZNF781, ZNF782, ZNF783, ZNF784, ZNF785, ZNF786, ZNF787, ZNF788P, ZNF789, ZNF79, ZNF790, ZNF791, ZNF792, ZNF793, ZNF799, ZNF8, ZNF800, ZNF804A, ZNF804B,
ZNF805, ZNF808, ZNF81, ZNF813, ZNF814, ZNF816, ZNF821, ZNF823, ZNF827, ZNF829, ZNF83, ZNF830, ZNF831, ZNF835, ZNF836, ZNF837, ZNF839, ZNF84, ZNF841, ZNF843, ZNF844, ZNF845, ZNF846, ZNF85, ZNF850,
ZNF852, ZNF853, ZNF860, ZNF862, ZNF865, ZNF875, ZNF878, ZNF879, ZNF880, ZNF888, ZNF891, ZNF90, ZNF91, ZNF92, ZNF93, ZNF99, ZNFX1, ZNG1B, ZNG1C, ZNG1E, ZNHIT1, ZNHIT2, ZNHIT3, ZNHIT6, ZNRD2,
ZNRF1, ZNRF2, ZNRF3, ZP1, ZP2, ZP3, ZP4, ZPBP, ZPBP2, ZPLD1, ZPR1, ZRANB2, ZRANB3, ZRSR2, ZSCAN1, ZSCAN10, ZSCAN12, ZSCAN16, ZSCAN18, ZSCAN2, ZSCAN20, ZSCAN21, ZSCAN22, ZSCAN23, ZSCAN25,
ZSCAN26, ZSCAN29, ZSCAN30, ZSCAN31, ZSCAN32, ZSCAN5A, ZSCAN5B, ZSCAN9, ZSWIM1, ZSWIM2, ZSWIM3, ZSWIM4, ZSWIM5, ZSWIM6, ZSWIM7, ZSWIM8, ZSWIM9, ZUP1, ZW10, ZWILCH, ZWINT, ZXDA, ZXDB, ZXDC, ZYG11A,
ZYG11B, ZYX, ZZEF1, ZZZ3
